PMC5899604-NIHMS934423-supplement-3.xlsx-GSEA - ChEA TFT-TF Name TBXT
Homo sapiens, Enrichr library Rummagene transcription factors

Study: PMC5899604
Set type: gene sets mined from supplementary tables of open-access papers
Resource: https://rummagene.com/

Genes (117):
AP1S2 ASH2L ASXL1 ATF3 BCL3 CCND1 CDKN2AIP CDX2 CHD1 CHD7 CLOCK CNOT3 CREB1 CREM CUX1 DACH1 DCP1A DLX4 DMRT1 DNAJC2 E2F1 E2F4 E2F7 ELF1 ELF5
ELK1 EOMES EP300 ERG ESR2 ESRRB ETS1 ETS2 FLI1 FOXA2 FOXM1 FOXO3 FOXP1 FOXP2 FOXP3 GATA1 GATA2 GATA4 GFI1B HCFC1 HIF1A HOXB4 HOXC9 HSF1 IKZF1
IRF8 KDM5A KDM5B KDM6A KLF1 KLF4 LMO2 LYL1 MECOM MEIS1 MYB MYBL1 MYBL2 MYCN NFIB NR0B1 NR1H3 NR1I2 NUCKS1 PADI4 PBX1 PDX1 PHF8 PRDM16 PRDM5
RUNX1 SALL4 SCLY SMAD1 SMAD2 SMAD3 SOX11 SOX17 SOX9 SPI1 SREBF1 SREBF2 SRF STAT1 STAT3 STAT4 STAT5A STAT6 TAL1 TBX5 TCF21 TCF3 TCF7 TCF7L2 TFAP2A
TFAP2C TFCP2L1 TFEB THAP11 THRA TRIM28 TTF2 VDR WT1 XRN2 YY1 ZFP42 ZFX ZNF217 ZNF263 ZNF281 ZNF322
